Quercetin
Mus musculus, miEAA, SM2miR mature

microRNAs (16):
- mmu-let-7b-3p
- mmu-let-7f-1-3p
- mmu-miR-122-5p
- mmu-miR-125b-5p
- mmu-miR-128-3p
- mmu-miR-144-3p
- mmu-miR-190a-5p
- mmu-miR-1a-3p
- mmu-miR-291b-5p
- mmu-miR-30b-3p
- mmu-miR-30c-1-3p
- mmu-miR-450a-5p
- mmu-miR-451a
- mmu-miR-466f-3p
- mmu-miR-467b-3p
- mmu-miR-878-3p
